# Fraser syndrome 3

Organism: Homo sapiens
Source: Alliance of Genome Resources disease annotations
Evidence codes: IAGP association of genotype and phenotype

A Fraser syndrome that has material basis in homozygous or compound heterozygous mutation in the GRIP1 gene on chromosome 12q14.3.

Associated genes (1):
- GRIP1 (glutamate receptor interacting protein 1): implicated, IAGP

Identifier: DOID:0111406
Synonyms: FRASRS3
Parent terms: is a Fraser syndrome
